GO term: system process
Species: Homo sapiens
Database: Gene Ontology annotations
Description: A multicellular organismal process carried out by any of the organs or tissues in an organ system. An organ system is a regularly interacting or interdependent group of organs or tissues that work together to carry out a biological objective.
Identifier: GO:0003008
Synonyms: organ system process
Parent terms: is a multicellular organismal process
Child terms with annotated genes: muscle system process (296); circulatory system process (465); renal system process (112); respiratory system process (7); excretion (21); digestive system process (72); nervous system process (1170); endocrine process (33)
Aspect: biological process
Further genes annotated only to more specific terms: 1776
Evidence codes: IEA electronic annotation

Genes annotated directly: involved in, IEA (50):
ITGA3, OR51A7, OR51A4, OR51H1, OR51G1, OR51D1, OR56B2, OR51C1, MYH8, TBC1D9, OR56B4, OR51F1, ADCY9, OR51M1, ADCY8, OR51B6, ADCY1, OR56A4, OR51E2, OR51L1, OR51G2, OR56B1, OR56A5, OR56A3, KCNQ1,
MYH4, OR51I1, TRPA1, OR56A1, MYH1, MYH7B, OR51A2, OR51B2, TBC1D8, OR51E1, OR51B4, OR51F2, HTR4, MYH2, OR51V1, OR51I2, ADCY5, ADCY3, TBC1D9B, BDKRB2, OR51T1, OR51Q1, ADCY6, OR51B5, F11R
